Organism: Homo sapiens
Source: ChEA3, ReMap ChIP-seq library
Content: genes near the strongest ChIP-seq peaks of the factor, merged over experiments

Putative targets (1454):
MIDN, CIRBP, ATP5F1D, MALAT1, CIRBP-AS1, CBARP, JUNB, MIR5684, PER1, MIR4530, ZFP36, PLEKHG2, VAMP2, FAM174C, PRDX2, UBC, MIR5188, TRIM7, TRIM41, TMEM107, MIR4638, BORCS6, SNORD118, MIR6883, CCDC106,
RNASEH2A, ZNF581, ZNF580, LINC01962, NOXO1, GFER, FOSB, SYNGR3, AURKB, TLCD1, CIC, NEK8, LINC00324, H2AC14, TBL3, H2BC14, H3C10, ERF, H4C11, ERCC1, H2AC13, H2BC13, IER2, STX10, ZNF784,
SNORD4B, SNORD42A, PHF23, H4C12, FIBP, H3C4, THOC6, HCFC1R1, GABARAP, HEXIM1, SNORD4A, H2AC7, DBP, CCDC85B, H2BC7, RNF151, CKS1B, CLDN6, MIR4258, SHC1, KDM6B, DVL2, H4C2, SNORA78, TNFRSF12A,
SNHG9, H4C5, H3C2, RPS2, FLAD1, SNORD42B, SCYL1, H2AC4, H2BC15, U2AF2, RNU7-1, RPL23A, CTSW, SNORA64, H2AC15, C12orf57, MIR324, KLF16, PTPN6, SNORA10, DLG4, H4C4, MNT, CLDN9, ZNF213-AS1,
CHMP2A, CCDC9, GPR137, UBE2M, MZF1-AS1, TM7SF2, TMEM88, RAB34, PPM1N, CA11, PSENEN, U2AF1L4, H4C1, PPP1R14B, PNPLA2, MIR6088, EFEMP2, ACADVL, LENEP, RNU6-927P, ZNF598, PLCB3, ZNHIT2, IGFLR1, NPW,
TRAF4, ELP5, SNORA52, H3C1, LIN37, PIDD1, MIR6807, RPLP2, CYB5D1, ZNF213, HSP90AB1, FKBP2, HEXIM2, CTDNEP1, GSK3A, FTL, MIR6737, CRTC2, NDUFB10, H2BC8, IRF2BP1, H2AC8, CRACR2B, BAD, H2BC12,
H4C9, H2AC12, MED29, PAF1, FOSL1, MIR3143, H2AC11, BBC3, MIR4647, ZBTB7B, H2BC11, TRIM28, IRF2BP2, RN7SL219P, CREB3L4, CBX4, MRPL49, RN7SL525P, BICDL2, ESYT1, ZC3H10, FAU, SLC39A1, ZNF865, RPL3L,
SNORD96A, CD151, H1-1, EIF5A, REXO1, RPL41, CFL1, GPS2, LINC01977, PLCD3, RTN2, TPI1, RPL18, SLC35B2, PYGO2, SPHK2, SNORD95, PSD, NOL3, WDR74, RNU2-2, HES7, KCNK4, ACBD4, H2BC3,
SYT5, CATSPERZ, JMJD8, FBXL15, TBC1D17, H3C6, LRRC23, MIR200CHG, FIZ1, WDR24, STUB1, H1-5, USP5, ESRRA, CDCA3, MATCAP1, RHOF, EFNA2, MIR200C, H3C11, H2AC16, ZFTRAF1, PNKP, SLC33A2, HSF4,
KIFC2, H3C3, AKT1S1, H2BC17, H2AC17, VEGFB, H3C12, SNORD22, LINC01089, H4C13, GPT, MIR141, HSPB6, FBXL16, MUS81, PROSER3, SNORD30, ACTB, ISG15, SETD1B, RHBDL1, METRN, FLT3LG, ZBTB45, MAF1,
MIR3190, ANO8, GTPBP3, HES4, H2AX, SNORD28, RPS16, ZNF524, SNORD27, RHOT2, SNORD26, SNORD25, SUPT5H, SNHG1, NDOR1, TMEM203, DENND4B, SLC3A2, CYC1, MZF1, DDIT4-AS1, DDIT4, ATN1, RPL13A, MOGS,
C2CD2L, DDA1, ABHD8, TPRN, SOX12, PROCA1, SLC25A22, PTOV1-AS2, ABCA7, ANTKMT, SNORD32A, TONSL, FOXH1, CNN2, SNORD33, PPP1R16A, SNORD34, MRPL53, SEPTIN1, SNORD35A, RNF208, PANO1, STX5, WBP1, NAB2,
GPAA1, ABHD17A, TRADD, ALOXE3, WDR97, ID3, DNAJC4, RECQL4, SACK1E, BAX, LRRC14, SHARPIN, FBXL8, RNU7-26P, CLDN7, PTMA, RACK1, RNU6-2, IRF3, CUEDC2, BCL2L12, MAFG, NEMP1, MILIP, BTBD19,
DYNLT4, TMEM259, SNORA70, MT-TG, MT-ND3, CYSRT1, MT-TR, MT-ND4L, MT-CO3, MT-ND4, MIR21, YBX2, MT-ATP6, H2BC6, MIR4749, MIR6847, ZNF771, SCARNA12, MT-ATP8, SIRT7, MT-TK, PIH1D1, MT-CO2, MT-TD, MT-TS1,
ALDH16A1, NEAT1, SERTAD1, PFAS, MT-TH, WDR90, MT-TS2, MT-TL2, GREP1, MT-ND5, MIR4754, PCYT2, MT-CO1, MT-TY, CTC1, MT-TC, VASP, RNU6-450P, MT-TN, MT-TA, GLB1L, STK16, MT-TW, ENTPD2, INAFM1,
SERTAD3, RPS5, INO80B-WBP1, ID1, INO80B, EXOSC4, MARCHF9, EXOC3L1, MT-ND2, MT-TM, MT-TQ, MT-TI, TTC31, CDK4, ZFP36L1, CCDC142, HMGN4, RPS11, NEURL4, DNAAF3, MT-ND1, CD74, MT-TL1, RNF224, BEST2,
PTOV1-AS1, SAPCD2, NR1D1, HMBS, SLC2A4, POLR2L, JTB, KMT2B, SEMA3B-AS1, SEMA3B, PLK3, NPB, MIR6751, TSPAN4, MIR1244-1, MIR3193, PTOV1, TUBA4B, ZNF48, NRSN2, AP4M1, RNF225, MCM7, NRSN2-AS1, H2BC5,
RAD23A, SNORD35B, NFKBIE, MKNK2, E2F4, AGRN, CATSPERH, VPS51, MGAT4B, MT-ND6, MT-RNR2, PFN1, MT-TE, MT-CYB, MT-TV, ARHGAP45, SLC34A3, SQSTM1, TONSL-AS1, ZNF837, NHERF2, HAGHL, ENO3, CCDC78, DPAGT1,
CALR, MMP25, MIR6515, RPL10, PHB2, MIR146B, MRPL24, EMG1, MIR132, MIR212, MIR6872, TRPT1, OVCA2, UPK2, PBXIP1, MT-RNR1, ENO2, H1-4, BCL9L, ARID3A, SNORA57, CSKMT, MT-TF, C11orf98, NUDT22,
MIR6893, MT-TT, RASIP1, MAMSTR, ZNF205, LINC02560, PPFIA3, PRR7-AS1, TRMT112, PRDX5, MT-TP, C19orf73, UQCC3, PRMT1, TRIB3, PRR7, GYS1, ALYREF, MYL6B, RUVBL2, GADD45GIP1, ZNF584, PDE4A, MIR106B, LBHD1,
MIR93, MIR3188, MIR25, PIP5KL1, FARSA, DUSP1, SFXN3, SPSB2, PDZD7, JUND, MIR425, BACC1, ANAPC11, ACTG1, MIR4750, MIR195, NDUFAF3, MIR497, MIR191, NPDC1, LTBP4, TUSC2, MIR497HG, MIR301B, TRIM47,
MAP2K7, ATP6V0C, MIR150, GANAB, ANKZF1, ATG9A, LTBP3, H2AC21, BOLA1, GLI1, ISG20L2, SPAG7, H1-3, MIR130B, FOXA3, AGAP2, PIM3, CBX8, INTS5, COASY, HSD17B1, MAST1, METTL25B, PA2G4, SDF2L1,
KCNC3, H2AC20, HIC1, MRPL58, DALRD3, H4C8, PKMYT1, SNORA80C, H2BC21, SYMPK, MYPOP, HRC, RASSF1-AS1, EMD, SLC35A2, TPGS1, MIR6821, LSMEM2, MIR1181, COPS6, BCL6B, ZNF692, RNASEK-C17orf49, NACC1, IZUMO1,
CDC37, TAFAZZIN, PRCC, LRRC24, DPM2, TMEM134, SCRT1, RNASEK, CEND1, PERM1, CNPY4, HYAL2, ABCB6, YIF1A, MIR23A, RTBDN, ALOX12-AS1, IFRD2, TAF6, ZNRD2-DT, ZNRD2, UAP1L1, MYL11, MIR27A, SYVN1,
MAFK, AMDHD2, FARSA-AS1, MIR24-2, TNNI3, DNASE1L1, SPATA2L, SLC25A39, FAAP20, DPH1, TRMT1, NAPSA, MIR6864, NANOS3, TGFBR3L, PPP1R13L, UBXN1, VGF, MTA2, NAA80, RNU5E-6P, HYAL3, POLR1G, MAZ, TUT1,
EML3, KISS1R, LBX2-AS1, CYP27B1, ZNF672, PPP4C, ROM1, ZNF512B, MIR6865, FAM89B, RNU6-118P, AIP, TBC1D10B, TYMP, LBX2, SLC25A11, HNRNPL, CDC25B, CENPB, FBXL19, FBXL19-AS1, MIR4505, MLX, ZFPL1, POLR2E,
PIM2, FLYWCH2, RN7SL688P, CDCA5, MIR4492, TMUB1, RNF167, RNU6-384P, MIR4653, RASSF1, MYL6, PCGF1, ZMYND10-AS1, CNIH2, EFNA1, TMEM151A, LRRC8E, VPS28, PRRT2, UCKL1, DQX1, SCO2, H1-2, PHF13, DGAT1,
TUBB4B, TLX2, SLC50A1, WDR6, FASTK, LIN7B, AP1S1, INHBE, TMEM179B, MIR612, ST6GALNAC4, HTRA2, AGAP3, LRRC45, ZNF628, CIMAP1B, FOS, AUP1, RNA5SP463, ACAP1, HSPB1, SNAPC2, DAND5, B3GAT3, TCEA2,
NXF1, NAT14, SOX18, MCRIP2, H2AC6, CENPX, TMEM151B, NR1H2, TRPM4, H2BC4, SLC17A7, SPACA4, SSNA1, KLHL21, EEF1AKMT3, MSL1, ATF4, ANAPC2, C8orf82, FSCN2, C19orf67, GALK1, MIR1229, MIR6748, METTL26,
HNRNPF, TMEM223, TSPAN31, MIR6514, SAMD1, ANKRD13B, FLNA, SCAF1, GNB3, EDF1, CD63, TBX6, EHBP1L1, SPEF1, SSC5D, PYCR1, ALDOA, KCTD2, RAC3, RNU6-362P, PAGR1, LSM4, LINC01730, CDR2L, PRR19,
FBXL18, ZMYND10, HYAL1, MIR6787, MIR4738, ELMO3, R3HDM4, DCTPP1, MIR5787, SNORA48, UNK, DCXR, LINC00184, ORAI3, FCGRT, NFKB2, JUP, METTL1, SETD1A, ZNF77, EIF4A1, LRP1, SNORD10, GRIN3B, CD68,
MIR1199, B3GNT9, MIR5695, SNORA67, SKI, UCKL1-AS1, ARHGDIA, RN7SL2, ZNF3, EEF1G, BHLHE40-AS1, SYCE2, BCL2L2-PABPN1, PPP1R3E, RTN4RL1, DBN1, TIMM17B, GPX4, FLYWCH1, UNC45A, GIT1, MIR3189, DPM3, MBLAC1, H4C6,
NAGLU, VKORC1, BCKDK, PQBP1, RNU2-4P, MRPL34, S100P, PRR36, TAF6L, GNAI2, BHLHE40, PPP1R35, RRAS, LINC00910, MISP3, C11orf68, VPS9D1-AS1, TMEM184A, TRIP10, RAB1B, PCBP1-AS1, MIR661, GPR108, DRAP1, PHPT1,
ZNF747, CYB561D2, PTMS, HDDC3, CSRNP1, DUS1L, MPDU1, RTKN, TUBA4A, MAMDC4, NPRL2, KLHL17, H3-3B, RNF181, CTDSP1, PLEKHN1, LINC02481, MIR6791, CEMP1, MIR6752, NOC2L, SLC52A2, MSRB1, ETFB, SGCA,
TFAP4, ISOC2, DNAJB2, CDT1, MIR3178, PIEZO1, OST4, ZNF668, ZNF646, CATSPERQ, MYADML2, PAFAH1B3, CTXN1, BEST4, PLEC, HOMEZ, VAMP5, PPP1R9B, CDK5, MLF2, SNORD3J, SAMD10, MIR5088, GDF15, PCBP1,
MRFAP1L1, LINC02288, SLC4A2, EMILIN1, PTPRH, BCL2L2, CCDC116, SLC16A3, RFNG, LRRC25, ETV2, MIR6875, NAT16, PRSS53, RDH5, TRIP6, GET3, LINC01273, FUT1, THAP11, USP39, MIR26B, TMEM230, UBA52, GPS1,
FGF21, HM13-AS1, NR2F6, SRRT, RPS19BP1, KMT5C, ZNF846, YPEL3, RAB13, MVP, TMEM150A, RPL27, LRRN4CL, PRPF6, TMEM150B, NUTF2, IQCN, RUNDC3A-AS1, KHK, FASN, MIR328, SHKBP1, P4HB, GALE, PRX,
CLDND2, CCNL2, EFNA3, GPR152, KXD1, REX1BD, GRN, RBM42, CABP4, DAZAP1, PSMC3IP, KAZALD1, AJM1, CENPT, AGBL5-IT1, MLLT10, SIN3A, SLC38A2, LINC01220, ZCWPW1, CHMP4A, ZCCHC3, MDP1, CORO1B, FBXL6,
TRIR, GASAL1, MFRP, VPS11, MEPCE, MIR6747, LTC4S, IMPDH2, RPL8, NQO2, LINC01011, CIMIP2A, FGF11, SOCS3, SCAMP4, MIR6850, EFNA4, CD248, NCAPH2, TRIM65, SKIDA1, BABAM1, BTBD2, ADAT3, STK40,
RNU4-1, TNNT1, RNASE4, ANG, MAN1B1-DT, YDJC, SYNGR2, SNORA73B, LYPLA2, MAN1B1, ABALON, RN7SL657P, CHRNB1, LMF2, PPIL2, PUSL1, RNU4-2, ACAP3, GADD45B, WBP2, ZNF764, C1QTNF5, PCNA, AURKAIP1, PAQR4,
MRPL20, EIF6, GCAT, NR4A2, SACK1C-AS1, POLR2G, CDS2, MADCAM1, EPN1, C10orf95-AS1, AGBL5-AS1, GGCX, VAMP8, ANKRD9, C19orf25, RN7SL126P, MIR6727, MIR6848, BCL2L1, NIT1, PFDN2, USHBP1, APOC1, SNORA73A, RN7SL573P,
ZBTB32, GAMT, TMEM102, MMP24OS, CDC34, PRR14, LRCH4, ITGA7, KAT8, BLOC1S1, ZSCAN10, ANKLE1, CEBPB, ZFAND2A, FKBP8, PCOLCE, BLOC1S4, PIGO, PCOLCE-AS1, ZNF34, MINCR, NRL, ZNF778, COX6B1, DCAF11,
MIF4GD, H1-0, MIR642A, PGP, GP1BA, SIRT4, PTPRCAP, TMEM198, SH3BP5L, CHPF, PGAP6, SLC39A4, FOXO3, USP21, AP5S1, ARHGAP33, MRPL28, STAT6, JMJD6, METTL23, ATRIP, HES1, FBRS, RPS21, APRT,
IRF2BPL, LAG3, CCDC51, TMA7, MIR3124, LASP1, RBCK1, ZNF768, MCOLN1, FBXO24, RPS6KB2, PGPEP1, CEBPB-AS1, RN7SL513P, ZNF517, ZNF276, AMPD3, H4C7, ZNF579, DVL1, SNHG3, C10orf95, ATXN7L3, RPS6KB2-AS1, RCC1,
EIF1, MMP25-AS1, IFI35, SLC16A13, ODAD1, MAFF, MAP4K2, BRICD5, MXRA8, INTS11, FUT7, CPTP, RNA5SP473, NKG7, C1orf35, VPS9D1, UFC1, WDR18, MXI1, TRMT61A, C3, LAMA5, STOML2, FRMD8, NOTUM,
SOX15, EMP3, FBXW9, F12, GIPR, E4F1, WFIKKN1, LINC01775, ASIC3, MRPL55, ANXA2R, ZNF497, STPG3, AHNAK, PABPN1, RUNDC1, DEDD, PTGES3L-AARSD1, RNU6-1137P, TAS1R3, ABHD14A-ACY1, RPS15, OAZ1, PPAN, TSSK4,
TLCD3B, HCG11, PPAN-P2RY11, RNF26, SSBP4, JSRP1, PTGES3L, GATD1, TNPO2, ST6GALNAC6, GAPDH, SREBF1, GUK1, FSCN1, LMNA, RPL23, MIR6808, SENP3-EIF4A1, GLI4, APC2, TMEM115, OR6S1, HOXA5, PCBP4, ZNF358,
MRPL4, ARMC5, TMEM143, ADM, RNU5E-4P, TNRC18, CSNK1D, CIAO3, PNPLA6, SLC29A1, SNORD105, ATP5PD, KIF22, SYNGR4, RN7SL395P, LINC02453, PPRC1, PPOX, NUDT8, C5AR1, MEX3A, STPG3-AS1, SWSAP1, PSMG3-AS1, TRIM52,
BRMS1, ZNF526, HINFP, LINC02482, PEDS1, PDPK1, H2BC10, SV2A, HOXA6, ANGPTL6, PEDS1-UBE2V1, ICAM1, ECH1, TRIM52-AS1, PRKCG, RN7SL473P, CTF1, EEF2K, SLC27A5, PRRT3-AS1, DEDD2, ELF3-AS1, RN7SL600P, MIR6782, SACK1C,
TRAF2, SNORA21, MOSPD3, ACY1, H3C7, NELFB, ABHD14B, GRK6, PITPNM1, RNU5E-1, ANGPTL4, CCDC183, RPS14, PPP1CA, IL11RA, CKB, PARP16, HID1, RNU5A-1, SENP3, OPLAH, XBP1, HGH1, MIR181C, MIEN1,
KLHDC7B, MIR181D, HOXA3, H3C8, MIR6794, FTH1, SNORD105B, GALT, PSME1, LINC01816, MARS1, ADAMTSL4-AS1, SIGMAR1, DOK1, RNU6-317P, MYH9, MRPL12, ACTN4, NEDD8-MDP1, GMPR2, TMEM141, NEDD8, EMC9, CRELD1, KRTCAP2,
ABHD15, EME2, QPCTL, MRPS34, NUBP2, BCL7C, NAIF1, SLC25A25, H2BC9, SNRPD2, E2F2, SLC25A45, B4GAT1, MEN1, TRIM46, LINC02166, RABL6, CPSF1, ZNF184, TGFB1I1, TK1, ADISSP, MIR3132, BCAT2, P3H4,
MIR3960, RPL36AL, SIPA1, AFMID, CDK9, MGAT2, FKBP10, RIN1, SLC35G6, BAHCC1, VSIG10L, SAP25, FITM1, MYADM, PFN3, SNORA21B, GDF11, TAF10, ADAM15, P2RY11, ABHD14A, MED11, ZNF787, THAP3, LINC01431,
ZMYND8, SAMD11, RNU5B-1, ELL, HOXC-AS1, MAP3K6, SNORD41, MIR762, PSMG3, MIR4690, MFSD11, KANK3, ZNF696, MIR4728, MAT2A, MIR7703, MCL1, NME3, CCDC183-AS1, OCEL1, HDAC5, MIR639, HOXA4, DNAJB1, HOXC-AS2,
TOR4A, SNORD38A, MAP3K11, ZMYND19, ICMT, DCST1-AS1, MIR636, RAB4B, RAB4B-EGLN2, ICMT-DT, GRB7, APOE, RN7SL3, SLC22A31, SLC25A25-AS1, HOXC9, ANKMY1, PCNX3, C2orf68, C20orf204, RUNDC3A, MLST8, IL40, REEP6, PCSK4,
TM9SF1, ARID1A, RNF31, GGA3, DHDH, RAI1, MIR4999, DCDC2B, HOXA-AS3, RAB11B, RNPEPL1, ELF3, ADCK5, EEF2, MIR1908, SLC25A10, RPS27, ARL4D, PSME2, GJC2, SPEM2, KLC2, PDLIM7, TP53I13, COXFA4L2,
IQCC, C20orf96, HOXA7, SRSF2, KREMEN2, PLA2G6, B4GALT3, ZBTB3, CHLSN, PRRT3, SLC68A1, PRICKLE3, FBXO31, DHPS, ABCA2, IBA57, MRPS7, FANCG, TBC1D24, GALR3, MIR4292, MIR196A2, C9orf50, SNORD46, SNORD37,
EIF3I, IBA57-DT, LMNB2, SERPINE1, TMEM234, SLC25A19, ASPSCR1, RAB11B-AS1, HID1-AS1, ZC3H4, SAE1, HOXC6, RN7SL236P, OR2V2, SCARB1, MIR92B, NME4, CALY, LSM10, PARD6A, ACD, FAM131A, NEMF, CDK2AP2, ATP5F1B,
TMPO, SNORD59A, ATP6AP1, SNORD55

Transcription factor: CREB1 (cAMP responsive element binding protein 1)
